Organism: Rattus norvegicus
Source: Gene Ontology annotations
Aspect: molecular function
Evidence codes: IBA biological aspect of ancestor; IDA direct assay; IEA electronic annotation; IMP mutant phenotype; IPI physical interaction; ISO sequence orthology; ISS sequence or structural similarity; NAS non-traceable author statement; TAS traceable author statement

Genes annotated directly (36):
- Gal (galanin and GMAP prepropeptide): enables, TAS PMID:12119556
- Dnajc14 (DnaJ heat shock protein family (Hsp40) member C14): enables, IDA PMID:11331877
- Kiss1 (KiSS-1 metastasis-suppressor): enables, TAS PMID:12531466
- Arrb1 (arrestin, beta 1): enables, IDA PMID:37209686; IDA PMID:38175886; IBA; ISO
- Rln3 (relaxin 3): enables, IMP PMID:14522968; IBA
- Arhgef11 (Rho guanine nucleotide exchange factor 11): enables, IEA; IBA; ISO
- Tafa5 (TAFA chemokine like family member 5): enables, IBA; ISO
- Marco: enables, IPI with Fpr1 (occurs in astrocyte; occurs in membrane; occurs in microglial cell; occurs in membrane) PMID:20141570; IEA; ISO
- Uts2b (urotensin 2B): enables, IDA PMID:14550283; IBA
- Npff (neuropeptide FF-amide peptide precursor): enables, IDA PMID:11024015
- Gpr15lg: enables, IEA; ISS; ISO
- Npb (neuropeptide B): enables, IMP PMID:12118011; IEA; IBA
- Ramp2: enables, NAS PMID:11556887
- Arhgef12 (Rho guanine nucleotide exchange factor 12): enables, IEA; IBA; ISO
- Gprasp2: enables, IBA; ISO
- Shank1 (SH3 and multiple ankyrin repeat domains 1): enables, IPI with Adgrl1 PMID:10958799
- Akap5 (A-kinase anchoring protein 5): enables, IPI with Adrb1 PMID:16940053
- Nms (neuromedin S): enables, IDA PMID:15635449
- Gnai1 (G protein subunit alpha i1): enables, IDA PMID:25037222
- ENSRNOG00000063241: enables, IBA
- Sag (S-antigen visual arrestin): enables, IBA
- Ucn (urocortin): enables, IDA PMID:11784785
- Npw (neuropeptide W): enables, IMP PMID:12130646; IEA; IBA
- Cort (cortistatin): enables, IBA; ISO
- Ramp3: enables, NAS PMID:11556887
- Prok2 (prokineticin 2): enables, IDA PMID:12054613
- Prkn (parkin RBR E3 ubiquitin protein ligase): enables, ISS; IEA; ISO
- Arhgef1 (Rho guanine nucleotide exchange factor 1): enables, IEA; IBA
- Grk2: enables, IPI with Gpr17 PMID:26228571; IBA
- Grk3: enables, IBA
- Adora1: enables, IPI with P2ry2 PMID:11390975; IPI with P2ry1 PMID:11390975; IPI with P2ry1 PMID:12417330
- Ramp1: enables, NAS PMID:11556887
- Shank3 (SH3 and multiple ankyrin repeat domains 3): enables, IPI with Adgrl1 PMID:10958799
- Htr5b: enables, IDA PMID:8224165
- Pick1 (protein interacting with PRKCA 1): enables, IPI with UniProtKB:O60883 PMID:24749734
- Qrfp (pyroglutamylated RFamide peptide): enables, IMP PMID:12960173

Genes annotated directly: enables, IEA; ISO (16):
Ccl2, Dnaja1, Fcnb, Flna, Fpr1, Fyn, Gna15, Npy, Pacrg, Ppy, S1pr1, Sct, Stub1, Tulp3, Usp20, Usp33

Genes annotated directly: enables, IEA (6):
- C5 (complement C5)
- Gna11 (G protein subunit alpha 11)
- Gna12 (G protein subunit alpha 12)
- Gna13 (G protein subunit alpha 13)
- Gna14 (G protein subunit alpha 14)
- Gnaq (G protein subunit alpha q)

Genes annotated directly: enables, ISO (16):
Arrb2, Insl3, Rspo1, Hba-a2, Hspa1b, Hspa8, Itgb4, Pyy, App, Hspa1a, Pomc, Psap, S1pr2, Tub, Ucn2, Hba-a1

Further genes annotated to more specific terms (240):
AABR07013776.1, Ace, Adcyap1, Adm, Adora2a, Adra2a, Adra2c, Adrb1, Adrb2, Adrb3, Agrp, Agt, Agtr1a, Apela, Apln, Aplp1, Arap1, Arrdc3, Asip, Asz1, Atp1a3, Atp2a2, Avp, Avpr1a, Bambi,
Bbs1, Bdkrb2, Bicd1, C1qbp, C3, Cabp1, Calca, Calcb, Calm1, Calm2, Calm3, Cav2, Ccdc88c, Cckbr, Ccl1, Ccl11, Ccl12, Ccl17, Ccl19, Ccl20, Ccl21, Ccl22, Ccl24, Ccl25, Ccl27,
Ccl28, Ccl3, Ccl4, Ccl5, Ccl6, Ccl7, Ccl9, Ccr2, Ccrl2, Chrm3, Cklf, Clic6, Cnih4, Cnrip1, Col7a1, Creb3, Crh, Cthrc1, Cx3cl1, Cx3cr1, Cxcl1, Cxcl10, Cxcl11, Cxcl12, Cxcl13,
Cxcl14, Cxcl16, Cxcl17, Cxcl2, Cxcl3, Cxcl6, Cxcl9, Defb1, Defb10, Defb11, Defb14, Defb15, Defb17, Defb3, Defb33, Defb34, Defb37, Defb38, Defb39, Defb4, Defb5, Defb9, Dlg4, Dnm1, Dnm2,
Dnm3, Drd1, Drd3, Dvl1, Dvl2, Dvl3, Edn1, Edn2, Edn3, Ednrb, Esr1, Fcgr1a, Fem1a, Fzd1, Fzd7, Gcg, Ghrh, Ghrl, Gip, Gnai3, Gnao1, Gnas, Gnat1, Gnat2, Gnaz,
Gopc, Gpha2, Gphb5, Gria1, Grin2b, Grm5, Hcrt, Homer1, Homer2, Homer3, Il2, Itch, Jak1, Jak2, Lrp6, Magi2, Magi3, Mln, Mrap, Mrap2, Msmp, Myh9, Myoc, Nars1, Ndp,
Necab2, Nedd4, Nes, Nherf1, Nmb, Nmu, Npffr2, Nppa, Nsf, Nts, Oxt, P2ry1, P2ry2, Palm, Pdcd6ip, Pde4d, Pdyn, Penk, Pf4, Phb1, Pmch, Pnoc, Ppbp, Ppp1r1b, Ppp1r9b,
Ppp2ca, Prkar2a, Prlh, Prnp, Psmc5, Ptch1, Ptch2, Ptger1, Pth, Ptpn11, Rala, Rapgef2, Reep1, Reep2, Rnf43, Ror2, Rpgrip1l, Rspo3, Rtp1, Rtp2, Rtp3, Ryk, S100a14, Sdcbp, Sfrp1,
Sh3gl1, Sigmar1, Snx5, Spx, Stat1, Stat3, Stat4, Tac1, Tac3, Tac4, Tff2, Tmed2, Tsnax, Tyk2, Uchl1, Ucn3, Usp4, Vip, Vps35, Wls, Wnt1, Wnt10a, Wnt10b, Wnt11, Wnt16,
Wnt2, Wnt2b, Wnt3, Wnt3a, Wnt4, Wnt5a, Wnt6, Wnt7a, Wnt7b, Wnt8a, Wnt8b, Wnt9a, Xcl1, Zbtb16, Znrf3

GO term: G protein-coupled receptor binding
Binding to a G protein-coupled receptor.
Identifier: GO:0001664
Synonyms: G protein coupled receptor binding; G-protein coupled receptor binding
Parent terms: is a signaling receptor binding
Child terms with annotated genes: frizzled binding (41); smoothened binding (4); thyrotropin-releasing hormone receptor binding (3); opioid receptor binding (10); adenosine receptor binding (7); adrenergic receptor binding (23); adrenomedullin receptor binding (1); angiotensin receptor binding (10); bradykinin receptor binding (3); C5a anaphylatoxin chemotactic receptor binding (2); calcitonin receptor binding (2); cannabinoid receptor binding (1); endothelial differentiation G protein-coupled receptor binding (2); follicle-stimulating hormone receptor binding (3); gastric inhibitory polypeptide receptor binding (2); ghrelin receptor binding (1); glucagon receptor binding (2); leukotriene receptor binding (1); lutropin-choriogonadotropic hormone receptor binding (1); motilin receptor binding (1); G protein-coupled acetylcholine receptor binding (1); G protein-coupled nucleotide receptor binding (1); G protein-coupled serotonin receptor binding (7); olfactory receptor binding (4); oxytocin receptor binding (1); parathyroid hormone receptor binding (1); platelet activating factor receptor binding (1); prostanoid receptor binding (2); proteinase activated receptor binding (3); taste receptor binding (1); vasopressin receptor binding (3); G protein-coupled glutamate receptor binding (16); chemokine receptor binding (69); dopamine receptor binding (26); neuropeptide receptor binding (39)
